Candida Mannose-6-phosphate isomerase (Candi PMI1)
Therapeutic Target Database, successful target

Gene: Candi PMI1
Synonyms: Phosphomannose isomerase; Phosphohexomutase; PMI1; PMI
Class: Intramolecular oxidoreductases
Function: Involved in the synthesis of the GDP-mannose and dolichol-phosphate-mannose required for a number of critical mannosyl transfer reactions.

Drugs by highest clinical status
Approved: Sulfacetamide (inhibitor); Sulfoxone (inhibitor)
Investigative: GNF-PF-5134 (inhibitor); GNF-PF-2272 (inhibitor); NSC-66209 (inhibitor); Formic Acid (inhibitor); Acetate Ion (inhibitor)
